# sensillum

Organism: Caenorhabditis elegans
Source: WormEnrichr library Anatomy AutoRIF Predicted zscore
Set type: genes predicted for the term from their co-expression with genes already linked to it

Genes (200):
abts-3, acy-1, acy-3, aex-3, agr-1, apa-2, apl-1, asd-2, atgp-1, attf-4, B0198.3, bam-2, bicd-1, blmp-1, bug-1, C02B10.3, C11E4.6, C29H12.6, C35E7.4, ccb-1, cdh-1, cdh-9, cdk-14, cest-19, cfi-1,
che-12, che-3, chts-1, clc-6, clip-1, cmk-1, cpna-5, ctbp-1, cutl-26, daf-19, ddr-2, dep-1, dgk-1, dyc-1, dys-1, efn-2, egl-15, egl-19, egl-2, egl-30, exc-5, exc-7, F07A5.4, F10E7.9, F10G8.8,
F11D5.1, F14B8.5, F25F8.1, F26F12.3, F28E10.1, F32B5.7, F33G12.6, F42C5.9, F43B10.1, F54E4.3, F57A8.1, fln-2, fmi-1, fmil-1, frm-3, gar-3, gbb-1, gfrl-1, gid-2, gldi-9, gogo-1, gpa-7, H10E21.5, H11E01.3, hif-1,
hlb-1, hlh-30, hum-4, inx-1, jac-1, jip-1, jmjd-3.1, jnk-1, jph-1, K05F1.6, K09F5.6, kin-2, kin-29, klc-2, lad-2, ldb-1, lev-10, lgc-39, lim-9, lin-14, lin-17, lin-59, lrch-1, lron-3, ltd-1,
madd-2, madd-4, mapk-15, marc-5, max-1, mig-10, mig-39, miz-1, mpz-1, ncam-1, nep-21, nhr-1, nlg-1, nlr-1, nrx-1, pitp-1, plc-1, plx-2, prmn-1, ptb-1, ptp-1, ptp-3, ptr-5, qui-1, rbf-1,
rgs-6, rhgf-1, rig-1, rig-3, rpm-1, rpy-1, rrc-1, sad-1, sem-4, shn-1, slo-1, sma-9, snf-11, soc-2, sol-1, spc-1, spv-1, stn-1, sup-12, sup-37, syd-1, syd-2, syg-1, syg-2, T13H5.1,
T14B1.1, T23F2.2, T28D6.4, tag-278, tmc-1, tmc-2, toca-1, tpa-1, ttbk-7, ttx-1, ttyh-1, uig-1, unc-1, unc-10, unc-103, unc-104, unc-112, unc-115, unc-13, unc-14, unc-18, unc-2, unc-36, unc-41, unc-43,
unc-44, unc-53, unc-6, unc-64, unc-70, unc-73, unc-79, unc-80, unc-82, unc-83, unc-9, vab-3, W03G11.4, W06H8.6, wdr-62, wrk-1, Y54G2A.26, Y64G10A.7, Y67D8C.9, Y73F8A.5, zag-1, zfh-2, ZK265.7, ZK287.1, zoo-1
